Organism: Homo sapiens
Source: Harmonizome dataset CTD Gene-Disease Associations
Set type: disease
Association: gene-disease associations by manual literature curation
Measurement: association by literature curation

Genes (386):
SMPD3, U2AF1, EPO, HFE, SPHK1, PLCB1, ATRX, DLK1, CFLAR, EZH2, CTNNA1, LYL1, GATA2, TET2, MYC, DAPK1, CDKN2B, CASP3, ABCB1, FAS, BCL2L1, TOP2A, TNF, CDKN1C, BCL2,
TAFA5, IL6, CASP8, CASP9, CCNA2, ISG15, FYN, MPO, GJA1, IL4, XIAP, TP53, IFITM1, CDKN1B, CCNB1, FOS, CITED2, GSTM1, PCNA, VEGFA, CCND1, GSTP1, FHL1, IGFBP3, PARP1,
MTHFD2, CDK1, GABARAPL3, CST3, RRAS, IFNG, CAT, NPPB, ADAMTS1, RUNX3, CDKN1A, BAX, KRT8, CCND3, TGFB1, DUSP2, MDM2, ABCG2, SLC7A5, SGK1, TNFSF10, F3, VCAM1, CCND2, BTG2,
MGMT, RRM2B, JUN, HIF1A, IL10, NRIP3, CDK2, TNFRSF10B, LGALS1, XPC, ATF3, IL2, HMGA2, F2R, TNFSF9, CEBPA, HOXA5, BORA, IL1B, ABCC1, EGR2, XRCC5, AKT1, BIK, VCAN,
CDKN2A, DUSP4, SPP1, RGS2, CASP6, H2AX, CASP7, BIRC5, KLF13, GADD45A, FASLG, CCNG1, NR3C1, IER3, BST2, ASS1, SRXN1, TMC6, RELA, UCP1, GPX3, CDK4, BAK1, DKK3, CYCS,
CDKN2D, CXCR4, DCN, CHEK1, EGR1, ID2, ERBB4, IL1A, ARHGDIB, SERPINB2, CD44, STOM, TRIM2, SRGN, PPM1D, PDE4B, CXCL12, KLF4, FMN2, FOXO1, BDNF, PLAU, MMP9, IGFBP7, SLC2A6,
ARHGAP45, CYP3A4, PPARG, BIRC3, TAGLN, SLC16A3, NFKBIA, SFRP2, PDE8A, CTSL, ALAD, FDFT1, S100P, CD69, SPARC, S100A9, HSPA8, MMP1, TNNI3, GFI1, CIITA, OGG1, TNFSF11, NFKB1, VIM,
FGF2, S100A8, RAD51, LEF1, MCL1, RARA, PTGS2, ADM, SATB1, POU5F1, GADD45B, TAP1, KPNA2, DNMT1, RRM2, NPTX2, LHX2, TXNIP, SFN, FASN, PELO, INPP1, SERPINE1, INSIG1, VDR,
MAOA, ACTA2, BCL6, ARHGEF2, STAT3, LIMCH1, BID, PECAM1, TOP1, PSD3, IFI6, MAPK3, MT1X, PLP1, ANKRD10, PTPRE, TRIB3, XAF1, SRPX, MAPK1, HGF, SP1, HMGCS1, LDHB, GATA3,
FOXP3, PMEL, SLC67A1, UCHL1, IGF1R, DDIT4, PDGFC, CDH3, LTBR, ALDH3A1, MCM5, PELI1, H4C16, CCL2, NQO1, PIM1, COL1A2, HPCAL1, CREB1, ALDH2, DLC1, GPX1, CCNG2, TNC, CXCL5,
EGFR, RIPK2, TFAP2A, FSCN1, MXI1, SMAD2, HOXB4, CREM, HMGB2, NR4A1, GSK3B, ALDOA, CTNNB1, KDR, SORBS1, TNFSF15, UBE2C, NAMPT, NRP1, NIBAN1, ARL6IP5, TIMP1, EMP3, CYP1B1, PDE4D,
TNFRSF1A, RAC2, GSTM2, CYB5R2, KMT2A, PGK1, LAMC1, H3-4, MBP, GCH1, TUBB2B, FOSB, NR4A2, SOD2, TPM1, JUNB, HLA-A, GPC6, CTSH, PDE4DIP, TUBA4A, GDF15, PTEN, MTUS1, IRF1,
ABCC3, CYP2C19, CRYBG1, SFRP1, IGSF11, STAT1, COL1A1, TMEM97, PROCR, ABCC2, TEX261, KYNU, ACTG2, ITGB5, BNC2, COL5A2, CSGALNACT1, EPB41L3, RBM47, CASP2, CRABP2, DFFA, CEBPD, UBE2I, SREBF1,
TGFBR2, PTPRC, ANGPT1, PTCH1, PLTP, CIDEA, OSBPL10, NOS2, PRR16, RUNX2, PLA2G4A, ICAM1, ATR, HAS2, ALDH1A1, TEK, PRKCB, IL3, PKM, TFPI2, TCEAL2, DUSP10, DUSP1, MFGE8, CDC20,
APAF1, NHERF1, ANXA2, BBC3, RUNX1, TFPI, RAB13, MLLT10, PML, PAX6, TH, HMOX2, JAK2, CYP1A2, TERT, ACACA, SCD, COL6A3, SOCS1, S100A11, DENND2B, QKI, TNFSF13B, SLC7A11, CYP1A1,
KCNMA1, KEAP1, ATF5, SP110, BIRC2, ASNS, TRIB1, KLHL36, RAG1, CCNE1, DCX

Gene set: Myelodysplastic Syndromes
Link: http://ctdbase.org/detail.go?type=disease&acc=MESH:D009190
